microRNA set: GO0061053 somite development
Species: Homo sapiens
Database: miEAA, miRWalk GO mature

microRNAs (12):
hsa-miR-125b-5p hsa-miR-128-3p hsa-miR-148b-3p hsa-miR-212-3p hsa-miR-30b-5p hsa-miR-324-5p hsa-miR-326 hsa-miR-331-3p hsa-miR-335-5p hsa-miR-338-3p hsa-miR-339-5p hsa-miR-744-5p
